Uncharacterized-9 iModulon
Staphylococcus aureus USA300, iModulonDB, dataset staph_precise165

Function: Uncharacterized
Category: uncharacterized
Method: independent component analysis of an RNA expression compendium
Expression variance explained: 0.32%

Member genes:
- USA300HOU_RS00175: IS5/IS1182 family transposase
- USA300HOU_RS00670: hypothetical protein
- USA300HOU_RS00995: hypothetical protein
- dppB (USA300HOU_RS01055): membrane protein [Inorganic ion transport and metabolism]
- dppC (USA300HOU_RS01060): peptide ABC transporter permease [Inorganic ion transport and metabolism]
- rlP (USA300HOU_RS01065): peptide ABC transporter substrate-binding protein [Amino acid transport and metabolism]
- ggT (USA300HOU_RS01070): gamma-glutamyltransferase [Amino acid transport and metabolism]
- parB (USA300HOU_RS01910): chromosome partitioning protein ParB [Transcription]
- USA300HOU_RS03000: haloacid dehalogenase [Function unknown]
- vraA (USA300HOU_RS03010): long-chain-fatty-acid--CoA ligase [Lipid transport and metabolism]
- vraB (USA300HOU_RS03015): acetyl-CoA acetyltransferase [Lipid transport and metabolism]
- USA300HOU_RS03020: protein VraC
- USA300HOU_RS03025: hypothetical protein
- USA300HOU_RS03490: hypothetical protein
- USA300HOU_RS04465: hypothetical protein
- USA300HOU_RS04840: LysR family transcriptional regulator [Transcription]
- USA300HOU_RS06620: hypothetical protein
- tyrA (USA300HOU_RS06950): prephenate dehydrogenase [Amino acid transport and metabolism]
- USA300HOU_RS07795: hypothetical protein
- USA300HOU_RS07950: hypothetical protein
- comeA (USA300HOU_RS08475): competence protein ComE [Replication, recombination and repair]
- USA300HOU_RS08825: hypothetical protein
- USA300HOU_RS09105: hypothetical protein
- USA300HOU_RS09940: ISL3 family transposase
- USA300HOU_RS15795
- USA300HOU_RS10280: hypothetical protein
- USA300HOU_RS10555: chemotaxis inhibitory protein
- USA300HOU_RS15475: site-specific integrase
- deoD (USA300HOU_RS11545): purine-nucleoside phosphorylase [Nucleotide transport and metabolism]
- USA300HOU_RS15815
- USA300HOU_RS11675: ISL3 family transposase [Replication, recombination and repair]
- USA300HOU_RS12765: hypothetical protein [Replication, recombination and repair]
- USA300HOU_RS13445: hypothetical protein
- drp35 (USA300HOU_RS14590): lactonase [Inorganic ion transport and metabolism]
